Compound: Homoharringtonine
Species: Homo sapiens
Database: Probes & Drugs

Targets (4):
- LEF: biochemical pActivity 8.1
- HTT (huntingtin): biochemical pActivity 6.8
- CYP3A4 (cytochrome P450 family 3 subfamily A member 4): biochemical pActivity 4.9
- RORC (RAR related orphan receptor C): biochemical pActivity 5.48
